BCAR3 (Homo sapiens): relations recorded in MSigDB transcription factor motif sets

BCAR3 has its expression controlled by CBFA2T2; CBFA2T3; CEBPA; ESRRA; HNF1A; LEF1; MAZ; MSX1; NF1; PAX4; POU1F1; RUNX1; STAT5A.